# BIOCARTA_REELIN_PATHWAY

Organism: Homo sapiens
Source: MSigDB 2026.2.Hs, BioCarta pathways

Reelin Signaling Pathway

Members (7):
- CDK5 (cyclin dependent kinase 5)
- CDK5R1 (cyclin dependent kinase 5 regulatory subunit 1)
- DAB1 (DAB adaptor protein 1)
- FYN (FYN proto-oncogene, Src family tyrosine kinase)
- LRP8 (LDL receptor related protein 8)
- RELN (reelin)
- VLDLR (very low density lipoprotein receptor)
